# 2-methoxy-6-polyprenyl-1,4-benzoquinol methyltransferase activity

Organism: Schizosaccharomyces pombe
Source: Gene Ontology annotations
Aspect: molecular function
Evidence codes: IBA biological aspect of ancestor; IEA electronic annotation

Catalysis of the reaction: a 2-methoxy-6-all-trans-polyprenyl-1,4-benzoquinol + S-adenosyl-L-methionine = a 6-methoxy-3-methyl-2-all-trans-polyprenyl-1,4-benzoquinol + S-adenosyl-L-homocysteine + H+.

Genes annotated directly (1):
- coq5 (C-methytransferase): enables, IEA; IBA

Identifier: GO:0008425
Synonyms: 2-polyprenyl-6-methoxy-1,4-benzoquinone methylase activity; 2-polyprenyl-6-methoxy-1,4-benzoquinone methyltransferase activity; coenzyme Q biosynthesis methyltransferase activity; coenzyme Q biosynthetic process methyltransferase activity
Parent terms: is a C-methyltransferase activity
